Organism: Homo sapiens
Source: miEAA, miRPathDB GO Biological process mature

microRNAs (14):
hsa-let-7a-2-3p hsa-miR-100-5p hsa-miR-654-3p hsa-miR-133b hsa-let-7g-3p hsa-miR-138-5p hsa-miR-182-5p hsa-miR-126-3p hsa-miR-193b-3p hsa-miR-181b-5p hsa-miR-15b-5p hsa-miR-22-3p hsa-miR-34a-5p hsa-miR-125a-5p

microRNA set: regulation of endodeoxyribonuclease activity
